Organism: Homo sapiens
Source: Probes & Drugs

Targets (4):
- KCNH2 (potassium voltage-gated channel subfamily H member 2): biochemical pActivity 5.04
- SLC6A2 (solute carrier family 6 member 2): cellular pActivity 7.4
- SLC6A3 (solute carrier family 6 member 3): cellular pActivity 5.75
- SLC6A4 (solute carrier family 6 member 4): cellular pActivity 8.05

Compound: PD089382
